sensory neuron axon guidance (GO:0097374)
Caenorhabditis elegans, WormEnrichr library GO Biological Process GeneRIF

Set type: genes linked to the term through PubMed papers that mention both

Genes (12):
- dsh-1 (DiSHevelled related)
- hlh-17 (Helix-loop-helix protein 17)
- lin-14 (Protein lin-14)
- lin-44 (Abnormal cell lineage protein 44)
- mls-2 (Homeobox protein mls-2)
- nid-1 (Nidogen)
- unc-115 (Actin-binding lim zn-finger protein limatin involved in axon guidance)
- unc-34 (VASP tetramerization domain-containing protein;VASP_tetra domain-containing protein;WH1 domain-containing protein)
- unc-52 (Basement membrane proteoglycan;Basement membrane-specific heparan sulfate proteoglycan core protein;Ig-like domain-containing protein)
- unc-6 (Netrin unc-6)
- vab-3 (Paired box protein 6 homolog)
- vps-35 (Vacuolar protein sorting-associated protein 35)
